Organism: Homo sapiens
Source: Enrichr library CellMarker Augmented 2021
Set type: marker genes of a cell type
Resource: http://biocc.hrbmu.edu.cn/CellMarker/

Genes (102):
ACE2, AGR2, AGR3, ANO1, AP1M2, AQP5, ARHGEF16, ATP2C2, B3GNT3, BICDL2, BTC, C11orf52, C19orf33, C1orf116, C1orf210, CAPN13, CBLC, CD164L2, CD24, CDC50B, CDH1, CDS1, CEACAM6, CGN, CLDN3,
CLDN4, CLDN7, CRB3, DSP, EHF, ELF3, EPCAM, EPN3, ERBB2, ERBB3, ESRP1, ESRP2, FAM110C, FAM3D, FGFBP1, FUT3, FXYD3, GJB3, GPRC5C, GRB7, GRHL2, IL20RA, IRF6, ITGB4, ITGB6,
KDF1, KLF5, KLHDC7A, KRT18, KRT19, KRT8, LAD1, LAMC2, LCN2, MAL2, MISP, MPZL2, MST1R, MYH14, MYO5B, NHSL3, OVOL1, OVOL2, PCDH1, PKP3, PPL, PROM1, PRR15, PRR15L, PRSS22,
PRSS8, RAB17, RAB25, RBBP8NL, RHOD, RIPK4, S100A14, SACK1B, SCGB2A1, SCNN1A, SDR16C5, SFN, SLC44A3, SLC44A4, SLPI, SOWAHB, TACSTD2, TFF3, TJP3, TMEM125, TMEM61, TMPRSS2, TRIM29, TSPAN1, TSPAN8,
VTCN1, WFDC2

Set: Luminal Progenitor cell:Breast
